Organism: Homo sapiens
Source: Enrichr library DisGeNET
Set type: genes associated with a disease
Resource: https://www.disgenet.org

Genes (9):
ATL1 AURKA BCL11B EGF EGFR IGF1 INSR NT5C2 ROS1

Set: Donohue Syndrome
